Organism: Bos taurus
Source: Gene Ontology annotations
Aspect: biological process
Evidence codes: IBA biological aspect of ancestor; IEA electronic annotation; ISS sequence or structural similarity

Genes annotated directly (2):
- COMMD1 (copper metabolism domain containing 1): involved in, IBA; IEA; ISS
- GLMN (glomulin, FKBP associated protein): involved in, IBA

Genes annotated directly: involved in, IEA (8):
ARAF, DDA1, FOXF2, GNA12, LOC100139549, MGC137055, UBQLN4, XPO1

Further genes annotated to more specific terms (62):
- TTC36 (tetratricopeptide repeat domain 36)
- KAT2A (lysine acetyltransferase 2A)
- AXIN2 (axin 2)
- F1MWI1
- PSMD10 (proteasome 26S subunit, non-ATPase 10)
- SIRT2 (sirtuin 2)
- MTOR (mechanistic target of rapamycin kinase)
- RPL11 (ribosomal protein L11)
- UCHL5 (ubiquitin C-terminal hydrolase L5)
- GABARAP (GABA type A receptor-associated protein)
- SET (SET nuclear proto-oncogene)
- CDC20 (cell division cycle 20)
- SIRT1 (sirtuin 1)
- STYX (serine/threonine/tyrosine interacting protein)
- UBXN1 (UBX domain protein 1)
- SIRT6 (sirtuin 6)
- WAC (WW domain containing adaptor with coiled-coil)
- PAQR3 (progestin and adipoQ receptor family member 3)
- FBXW8 (F-box and WD repeat domain containing 8)
- CSNK2B (casein kinase 2 beta)
- GSK3B (glycogen synthase kinase 3 beta)
- AKT1 (AKT serine/threonine kinase 1)
- DDRGK1 (DDRGK domain containing 1)
- FHIT (fragile histidine triad diadenosine triphosphatase)
- NOP53 (NOP53 ribosome biogenesis factor)
- CBX4 (chromobox 4)
- N4BP1 (NEDD4 binding protein 1)
- TRIM39 (tripartite motif containing 39)
- PIAS1 (protein inhibitor of activated STAT 1)
- TAF9 (TATA-box binding protein associated factor 9)
- CLU (clusterin)
- CSNK1D (casein kinase 1 delta)
- CCDC6 (coiled-coil domain containing 6)
- DET1 (DET1 partner of COP1 E3 ubiquitin ligase)
- CSNK2A2 (casein kinase 2 alpha 2)
- SOCS5 (suppressor of cytokine signaling 5)
- PLK1 (polo like kinase 1)
- DVL1 (dishevelled segment polarity protein 1)
- MAP1A (microtubule associated protein 1A)
- LRRK2 (leucine rich repeat kinase 2)
- MDM2 (MDM2 proto-oncogene)
- TRIB2 (tribbles pseudokinase 2)
- BAG5 (BAG cochaperone 5)
- USP5 (ubiquitin specific peptidase 5)
- HSP90AB1 (heat shock protein 90 alpha family class B member 1)
- CAMLG (calcium modulating ligand)
- RYBP (RING1 and YY1 binding protein)
- HSPA1A (heat shock protein family A (Hsp70) member 1A)
- BAG6 (BAG cochaperone 6)
- VCP (valosin containing protein)
- NUB1 (negative regulator of ubiquitin like proteins 1)
- GIPC1 (GIPC PDZ domain containing family member 1)
- USP38 (ubiquitin specific peptidase 38)
- PRICKLE1 (prickle planar cell polarity protein 1)
- OGT (O-linked N-acetylglucosamine (GlcNAc) transferase)
- TRIB3 (tribbles pseudokinase 3)
- RACK1 (receptor for activated C kinase 1)
- NKD2 (NKD inhibitor of WNT signaling pathway 2)
- CDC20B (cell division cycle 20B)
- GSK3A (glycogen synthase kinase 3 alpha)
- SOCS4 (suppressor of cytokine signaling 4)
- SH3RF2 (SH3 domain containing ring finger 2)

GO term: regulation of proteasomal ubiquitin-dependent protein catabolic process
Any process that modulates the frequency, rate or extent of the breakdown of a protein or peptide by hydrolysis of its peptide bonds, initiated by the covalent attachment of ubiquitin, and mediated by the proteasome.
Identifier: GO:0032434
Parent terms: is a regulation of proteasomal protein catabolic process; is a regulation of ubiquitin-dependent protein catabolic process
Regulates: regulates proteasome-mediated ubiquitin-dependent protein catabolic process
Child terms with annotated genes: negative regulation of proteasomal ubiquitin-dependent protein catabolic process (26); positive regulation of proteasomal ubiquitin-dependent protein catabolic process (41); regulation of SCF-dependent proteasomal ubiquitin-dependent protein catabolic process (5); regulation of anaphase-promoting complex-dependent catabolic process (3)
